Organism: Schizosaccharomyces pombe
Source: Gene Ontology annotations
Aspect: cellular component
Evidence codes: IDA direct assay; IEA electronic annotation

Genes annotated directly (8):
- alp14 (microtubule polymerase alp14): is active in, IDA (existence overlaps cell quiescence) PMID:26124291 | located in, IEA
- dis1 (TOG/XMAP215 microtubule plus end tracking polymerase Dis1): is active in, IDA (existence overlaps cell quiescence) PMID:26124291 | located in, IEA
- tea1 (cell end marker Tea1): is active in, IDA (existence overlaps cell quiescence) PMID:26124291
- mto2 (gamma tubulin complex linker Mto2): is active in, IDA (existence overlaps cell quiescence) PMID:26124291
- mto1 (gamma tubulin complex linker Mto1): is active in, IDA (existence overlaps cell quiescence) PMID:26124291
- peg1 (CLASP family microtubule-associated protein): is active in, IDA (existence overlaps cell quiescence) PMID:26124291
- ase1 (antiparallel microtubule cross-linking factor Ase1): is active in, IDA (existence overlaps cell quiescence) PMID:26124291
- alp7 (kinetochore-associated protein Alp7): is active in, IDA (existence overlaps cell quiescence) PMID:26124291

GO term: static microtubule bundle
A microtubule bundle that has a constant length, and in which microtubule sliding does not take place.
Identifier: GO:0099070
Parent terms: is a microtubule bundle
